PMC9528698-NIHMS1835045-supplement-Supp Table 12 10.xlsx-TTN control-Gene TTN
Homo sapiens, Enrichr library Rummagene kinases

Study: PMC9528698
Set type: gene sets mined from supplementary tables of open-access papers
Resource: https://rummagene.com/

Genes (228):
ABAT, ABTB2, ACSS3, ACTA1, ADAMTSL5, ADAP1, ADGRL3, AKTIP, ANKRD33B, ANTXR2, APPL2, ARHGAP24, ARHGAP26, ARRDC3, ATOSA, ATP13A3, ATP2C1, ATRNL1, B3GALNT2, B3GALT5, BACH2, BCL2, BICD1, BMAL1, C5AR1,
C6, CALD1, CARMIL1, CASD1, CBFB, CCDC6, CCDC93, CCND1, CFAP61, CHD1L, CHST3, CLEC16A, COLQ, CPEB4, CPED1, CREB5, CRIM1, CYP2J2, DCBLD2, DHRS3, DLG1, DOCK5, DOK5, DOK7, DPYSL2,
DSEL, DUSP5, DYNC1I1, ECE1, EDNRA, EEF1A1, EEF1A1P5, EEF1A2, EHBP1L1, EPB41L4B, EPHA7, ERCC3, FARP1, FEZ2, FKBP5, FLACC1, FLNB, FLNC, FNDC3B, FOXO3, FSTL3, FYN, GADD45A, GDAP1L1, GNA11,
GPR27, GREB1L, H1-10, HBB, HBD, HEG1, HEPH, HMGN1, HSPG2, HYAL4, IER3, IER5, IGF1R, IGFBP2, IL31RA, ILDR2, INPP4B, INSR, JAK1, JAK2, KCNAB2, KCNJ4, KLF15, KLF9, KLHL3,
KLHL36, KRABD3, LDLRAD4, LIN7A, LPIN1, MAFK, MAP2, MAP3K3, MBOAT2, MCAM, MFAP3, MT-CO3, MTCL1, MTM1, MTMR14, MXRA7, MYO18B, NAAA, NAP1L3, NCKIPSD, NES, NEURL1B, NFE2L1, NOVA1, NPPA,
NPPB, NUAK1, ODC1, OGDHL, OSBPL6, P3H3, PAFAH2, PARVA, PCDH9, PDE3B, PDE7A, PDLIM1, PDZD2, PHF21B, PHLDA1, PIK3R1, PKD2, PLAGL2, PLCE1, PLEKHM1, PLEKHO1, PNPLA2, PPFIA4, PPM1B, PPM1K,
PPP1R12C, PRAG1, PRICKLE2, PROS1, PTPN1, PTPN14, RANBP17, RASSF4, RBL2, RHBDF1, RMND5A, RNF141, RNF146, RNF217, ROCK2, ROR1, RPGR, RPS6KA2, RRAS2, SCGB3A2, SCN2B, SDSL, SF3B1, SGCE, SHC4,
SLC15A4, SLC16A9, SLC22A23, SLC25A29, SLC4A7, SLC6A6, SLC7A8, SLITRK4, SMAD6, SNAP47, SOCS2, SORT1, SOS2, SPEN, SPOCK1, SPRED2, SPRY4, SRCIN1, SRGAP3, ST3GAL4, STAT4, SYNE2, TBC1D1, TBC1D9, THAP11,
TMEM164, TMEM71, TMTC1, TNNC2, TSC22D2, TSPAN3, UBR1, UGGT2, ULK1, UNC80, USP53, VCL, VEGFA, WNT9A, XPO1, XPR1, YBX3, ZBTB1, ZBTB16, ZCCHC3, ZDHHC14, ZMAT1, ZMIZ1, ZNF106, ZNF189,
ZNF516, ZNF775, ZNF827
